# ISGF3 complex

Organism: Gallus gallus
Source: Gene Ontology annotations
Aspect: cellular component
Evidence codes: IBA biological aspect of ancestor; IEA electronic annotation

A transcription factor complex that consists of a Stat1-Stat2 heterodimer and the IRF9 protein.

Genes annotated directly (2):
- STAT1 (signal transducer and activator of transcription 1): part of, IBA; IEA
- STAT2 (signal transducer and activator of transcription 2): part of, IBA; IEA

Identifier: GO:0070721
Synonyms: interferon-stimulated gene factor 3 transcription complex
Parent terms: is a RNA polymerase II transcription regulator complex
